# interleukin-33-mediated signaling pathway

Organism: Canis lupus familiaris
Source: Gene Ontology annotations
Aspect: biological process
Evidence codes: IEA electronic annotation

The series of molecular signals initiated by interleukin-33 binding to its receptor on the surface of a target cell, and ending with the regulation of a downstream cellular process, e.g. transcription.

Genes annotated directly (3):
- IL1RAP (interleukin 1 receptor accessory protein): involved in, IEA
- IRAK1 (interleukin 1 receptor associated kinase 1): involved in, IEA
- MYD88 (MYD88 innate immune signal transduction adaptor): involved in, IEA

Identifier: GO:0038172
Synonyms: IL-33-mediated signaling pathway; IL33 signaling pathway; interleukin-33-mediated signalling pathway
Parent terms: is a cytokine-mediated signaling pathway
